Organism: Homo sapiens
Source: Alliance of Genome Resources disease annotations
Evidence codes: IAGP association of genotype and phenotype; IEA electronic annotation

Associated genes (3):
- JAK3 (Janus kinase 3): implicated via orthology, IEA based on Jak3 (Mmu)
- CORO1A (coronin 1A): implicated via orthology, IEA based on Coro1a (Mmu)
- IL7R (interleukin 7 receptor): implicated, IAGP

Disease: severe combined immunodeficiency 104
A severe combined immunodeficiency that is characterized by the onset of recurrent infections in early infancy and that has material basis in homozygous or compound heterozygous mutation in the interleukin-7 receptor gene (IL7R) on chromosome 5p13.
Identifier: DOID:0090014
Synonyms: autosomal recessive T cell-negative, B-cell negative, NK cell-positive SCID; autosomal recessive T cell-negative, B-cell positive, NK cell-positive SCID; IL-7R; IMD104; immunodeficiency 104; interleukin-7 receptor alpha deficiency
Parent terms: is a autosomal recessive disease; is a severe combined immunodeficiency
